Organism: Xenopus laevis
Source: Alliance of Genome Resources disease annotations
Evidence codes: IEA electronic annotation

Associated genes (8):
- bdnf.L (brain-derived neurotrophic factor L homeolog): implicated via orthology, IEA based on BDNF (Hsa)
- bdnf.S (brain-derived neurotrophic factor S homeolog): implicated via orthology, IEA based on BDNF (Hsa)
- lbx1.L (ladybird homeobox 1 L homeolog): implicated via orthology, IEA based on LBX1 (Hsa)
- lbx1.S (ladybird homeobox 1 S homeolog): implicated via orthology, IEA based on LBX1 (Hsa)
- myo1h.L (myosin IH L homeolog): implicated via orthology, IEA based on MYO1H (Hsa)
- myo1h.S (myosin IH S homeolog): implicated via orthology, IEA based on MYO1H (Hsa)
- phox2b.L (paired like homeobox 2B L homeolog): implicated via orthology, IEA based on PHOX2B (Hsa)
- phox2b.S (paired like homeobox 2B S homeolog): implicated via orthology, IEA based on PHOX2B (Hsa)

Disease: congenital central hypoventilation syndrome
An autonomic nervous system disease characterized by reduced responsiveness of the respiratory center to carbon dioxide, diminished pupillary light responses, and other symptoms related to defects in the autonomic nervous system and that has material basis in most commonly heterozygous mutation in the PHOX2B gene on chromosome 4p13 and less frequently mutations in the RET, GDNF, EDN3, BDNF, or ASCL1 genes.
Identifier: DOID:0060731
Synonyms: CCHS; congenital central alveolar hypoventilation syndrome; congenital central hypoventilation; congenital failure of autonomic control; congenital Ondine curse; idiopathic congenital central alveolar hypoventilation
Parent terms: is a autosomal dominant disease; is a physical disorder; is a autonomic nervous system disease; is a syndrome; is a Hypoventilation; is a central sleep apnea
